# regulation of translational initiation

Organism: Homo sapiens
Source: Harmonizome dataset GO Biological Process Annotations 2015
Set type: biological process

Any process that modulates the frequency, rate or extent of translational initiation. (Gene Ontology, GO_0006446)

Genes (71):
- AGO2 (argonaute RISC catalytic component 2)
- BANK1 (B cell scaffold protein with ankyrin repeats 1)
- BOLL (boule RNA binding protein)
- CCL5 (C-C motif chemokine ligand 5)
- CTIF (cap binding complex dependent translation initiation factor)
- DAZ1 (deleted in azoospermia 1)
- DAZL (deleted in azoospermia like)
- DDX1 (DEAD-box helicase 1)
- DDX3X (DEAD-box helicase 3 X-linked)
- EIF1 (eukaryotic translation initiation factor 1)
- EIF1B (eukaryotic translation initiation factor 1B)
- EIF2AK1 (eukaryotic translation initiation factor 2 alpha kinase 1)
- EIF2AK2 (eukaryotic translation initiation factor 2 alpha kinase 2)
- EIF2AK3 (eukaryotic translation initiation factor 2 alpha kinase 3)
- EIF2AK4 (eukaryotic translation initiation factor 2 alpha kinase 4)
- EIF2B1 (eukaryotic translation initiation factor 2B subunit alpha)
- EIF2B2 (eukaryotic translation initiation factor 2B subunit beta)
- EIF2B3 (eukaryotic translation initiation factor 2B subunit gamma)
- EIF2B4 (eukaryotic translation initiation factor 2B subunit delta)
- EIF2B5 (eukaryotic translation initiation factor 2B subunit epsilon)
- EIF2S1 (eukaryotic translation initiation factor 2 subunit alpha)
- EIF3A (eukaryotic translation initiation factor 3 subunit A)
- EIF3B (eukaryotic translation initiation factor 3 subunit B)
- EIF3C (eukaryotic translation initiation factor 3 subunit C)
- EIF3CL (eukaryotic translation initiation factor 3 subunit C like)
- EIF3D (eukaryotic translation initiation factor 3 subunit D)
- EIF3E (eukaryotic translation initiation factor 3 subunit E)
- EIF3F (eukaryotic translation initiation factor 3 subunit F)
- EIF3G (eukaryotic translation initiation factor 3 subunit G)
- EIF3H (eukaryotic translation initiation factor 3 subunit H)
- EIF3I (eukaryotic translation initiation factor 3 subunit I)
- EIF3J (eukaryotic translation initiation factor 3 subunit J)
- EIF3K (eukaryotic translation initiation factor 3 subunit K)
- EIF3L (eukaryotic translation initiation factor 3 subunit L)
- EIF3M (eukaryotic translation initiation factor 3 subunit M)
- EIF4A2 (eukaryotic translation initiation factor 4A2)
- EIF4B (eukaryotic translation initiation factor 4B)
- EIF4EBP1 (eukaryotic translation initiation factor 4E binding protein 1)
- EIF4EBP2 (eukaryotic translation initiation factor 4E binding protein 2)
- EIF4EBP3 (eukaryotic translation initiation factor 4E binding protein 3)
- EIF4G1 (eukaryotic translation initiation factor 4 gamma 1)
- EIF4G2 (eukaryotic translation initiation factor 4 gamma 2)
- EIF4G3 (eukaryotic translation initiation factor 4 gamma 3)
- EIF4H (eukaryotic translation initiation factor 4H)
- EIF5 (eukaryotic translation initiation factor 5)
- EIF5B (eukaryotic translation initiation factor 5B)
- FMR1 (fragile X messenger ribonucleoprotein 1)
- HSPB1 (heat shock protein family B (small) member 1)
- IMPACT (impact RWD domain protein)
- KHDRBS1 (KH RNA binding domain containing, signal transduction associated 1)
- KLHL25 (kelch like family member 25)
- MKNK1 (MAPK interacting serine/threonine kinase 1)
- MTIF2 (mitochondrial translational initiation factor 2)
- NCBP1 (nuclear cap binding protein subunit 1)
- NCBP2 (nuclear cap binding protein subunit 2)
- NCK1 (NCK adaptor protein 1)
- PAIP2 (poly(A) binding protein interacting protein 2)
- PAIP2B (poly(A) binding protein interacting protein 2B)
- POLR2D (RNA polymerase II subunit D)
- POLR2G (RNA polymerase II subunit G)
- PPP1R15A (protein phosphatase 1 regulatory subunit 15A)
- RARA (retinoic acid receptor alpha)
- RBM4 (RNA binding motif protein 4)
- RPL13A (ribosomal protein L13a)
- RPS6KB1 (ribosomal protein S6 kinase B1)
- RPS6KB2 (ribosomal protein S6 kinase B2)
- RXRA (retinoid X receptor alpha)
- TNF (tumor necrosis factor)
- TPR (translocated promoter region, nuclear basket protein)
- TRMT6 (tRNA methyltransferase 6 non-catalytic subunit)
- UHMK1 (U2AF homology motif kinase 1)

Link: http://amigo.geneontology.org/amigo/term/GO:0006446
